Set: abnormal cell differentiation
Species: Mus musculus (genes given as human orthologs)
Database: Harmonizome dataset MPO Gene-Phenotype Associations
Description: anomaly in the process whereby relatively unspecialized cells, e. g. embryonic or regenerative cells, acquire specialized structural and/or functional features that characterize the cells, tissues, or organs of the mature organism or some other relatively stable phase of the organism's life history (Mammalian Phenotype Ontology, MP_0005076)
Link: http://www.informatics.jax.org/searches/Phat.cgi?id=MP:0005076
Set type: phenotype
Association: gene-phenotype associations from phenotyping studies of knockout mice
Measurement: association by various assays depending on phenotype

Genes (462):
ESR1, RET, ELAVL4, MBOAT7, SP3, TUBB3, CELSR3, AZI2, HPRT1, ACVR1B, ASCL1, RTN4R, PLXNA3, FOXC1, LEPR, TNFRSF11B, ERBB2, PTX3, TTL, EYA1, SENP1, FGFR3, MIB1, KIF26A, HR,
KSR1, NR4A3, LEP, DLG5, HCST, IGF2BP1, NKX2-2, IL6ST, TOB2, RBL2, TPBG, EPHB1, MBD1, ILDR2, MEGF8, ATP6V0D2, KIF2A, IL6, LILRB3, EBF2, FCGR1A, ATP2B2, ZFPM1, FZD9, POU4F3,
SH2B3, FOXG1, HSPG2, GCM1, NKX2-8, LMNB1, EPHB3, KDF1, MRTFB, VAX2, WWOX, NDE1, SGPP1, GPR68, TWIST2, LAMC1, GRHL3, PLXNB2, GBX2, CFL1, PRDM8, MET, LLGL1, ESR2, HOXB1,
TGFB1, CBFB, GFI1B, EGFR, NGEF, PTHLH, NFKBIA, UNC5D, LHX5, BDNF, NEFH, TOB1, MUSK, PAFAH1B1, GLI2, HSPA5, CCDC169-SOHLH2, PHGDH, NGFR, VAMP7, PROKR2, PTGER4, JAK2, PAX2, CNN1,
TYK2, BHLHE22, CDKN1B, FGF18, CBS, PTPRE, CSF3R, GPSM2, FEZF1, POFUT2, ID4, CSF1R, PTGS1, SIN3B, RGS10, TNFRSF11A, POLB, RAC2, GPR55, CSF1, MNX1, CEBPD, APAF1, TP53, ID2,
CCN3, TP63, SMPD1, RUNX2, ENPP2, FST, DKK2, VEGFA, ABCG1, CNTF, RTEL1, CHN2, EFNB2, LBR, PEX11B, DSC1, MED23, LRIG1, GAB2, RASIP1, CLDN18, IKZF1, TLE3, KIDINS220, LMX1B,
KIF20B, CCR2, ENAH, GNPTAB, HHEX, HOXA2, GDF11, ARID4A, NRN1, RABGGTA, PRNP, ROBO3, SYK, NBEAL2, ASAH1, DCC, MECOM, GPC3, SH3BP2, MCPH1, NPY2R, INSM1, MAP1B, PLA2G3, FOXP2,
ARHGAP32, NLRP3, RPTOR, ADRB2, PTGER2, GPM6A, DLL1, PCSK2, CHN1, FBXO45, RNF7, CXCR2, HSP90B1, NFIA, CRTAC1, BATF3, FOXA2, OLIG3, P2RY2, ITGB8, DLX5, HOXB13, RB1, TNIK, PITX2,
BAX, SQSTM1, GSN, PLSCR1, FKBP8, CDK5R1, ITGB5, MESP2, OR8A1, MAPK8IP3, MYB, VAX1, NUMB, RTN4, SEMA3A, KLF3, CRPPA, CDKN1A, IL3, SH2D3C, PTBP2, IL1RN, IRS2, MYMK, MYCBP2,
EIF4G2, POU2F3, TBX1, ADGRG1, RUNX3, TLR2, PTPRS, NR3C1, ST14, GMNN, FEV, CYP27B1, KMT2E, NCOA3, GSX2, SEMA3F, GFI1, NFKB2, SKOR2, KIF7, NEFM, NBR1, PLXNA4, CHST14, GCM2,
NR1D1, PLA2G4A, DCSTAMP, EN1, RORA, CREB3L1, CD40LG, STAT1, SIK3, MAPK14, IL20RA, TLR4, EVC2, NTRK2, CREBBP, ROBO1, WWP1, FOS, RIPK4, ZP2, NR5A1, FGF2, CHRNA7, BSCL2, ADAM8,
PDX1, TYROBP, MAFG, NES, RASSF2, TET2, GAP43, MAPT, TRAF6, STK11, SAV1, ZP3, PPARG, CDKN2C, JAK3, NRAS, NIPBL, SOX10, RBL1, GATA3, LIF, SOX11, PLCG2, MAPK8, GPR37L1,
FERD3L, PDK4, MIR223, LRRK2, DIDO1, BCLAF1, CHD7, CD44, PAX6, FMR1, OSCAR, ANKH, MMP24, NRG1, IRF6, KLF7, NCAM1, SPI1, JAG1, DMRTA2, IGF2, STAT5A, KMT2A, CACNA1D, IL4,
MEN1, MMP14, CAMK4, SBNO2, ATP2A2, GLI3, TBX22, FBLIM1, VCP, PTPRF, OLIG2, TP53BP2, HES1, EPHA4, PRKCD, SMO, NRP2, CLEC2D, NCOR2, LHX6, NRP1, MPIG6B, CD47, BASP1, PSEN1,
ABCG5, BMPR1B, BMP8B, NOS1, GJA1, BUB1B, SOX2, GPHN, XYLT1, INSIG1, NKX2-1, TWIST1, DCLK1, MYH9, RASA3, FZD4, POU3F2, GP1BA, CEBPE, EFNA2, E2F1, ADGRG6, PHOX2B, CNR1, GAS1,
CACNG2, INPP4B, RANBP10, EFNB3, GDPD5, VDR, UCHL5, JDP2, NEIL3, GNB1, NOS2, IL10RB, ROBO2, TNFSF15, PTF1A, SFRP2, RASSF9, MAP3K12, NR2E1, SUCO, TMEM119, NR2F1, BCL11A, WAS, CCDC88A,
TMTC3, ID1, PTGS2, LMNA, NPM1, IRS1, IL17RB, CHUK, NMNAT2, GATA1, COL1A1, IL13, L1CAM, MAPK9, PLCD1, IL10, PAK4, NTF4, DSCAM, SFN, ESRRA, SYN3, MMP9, EPHB2, SEMA7A,
NPY1R, TAMALIN, FEZF2, TDO2, PRKAB1, CNOT3, CCKAR, CNTN1, CEBPB, TMEM64, REST, AKR1A1, INPP5D, PPARA, ZNF281, SIGLEC8, SMARCA1, IL17RA, TERT, ZBTB18, MYD88, PTPRC, PTCH1, SIGLEC15, LMX1A,
DAGLA, GIT2, HIVEP3, FNDC3B, FOSL2, EPHA8, ERBB3, FKRP, NEUROG2, ABHD5, SEL1L, PHOX2A
